increased circulating factor IX level
Mus musculus, Mouse Genome Informatics, Mammalian Phenotype annotations of single-gene genotypes

increase in the concentration in the blood of coagulation factor IX, a member of the peptidase family S1

Identifier: MP:0012616
Parent terms: is a abnormal circulating factor IX level; is a increased circulating enzyme level

Genes whose perturbation gives this phenotype (2):
- F3 (coagulation factor III, tissue factor): F3<tm1Dwr>/F3<+> PMID:15961065
- Mfng (MFNG O-fucosylpeptide 3-beta-N-acetylglucosaminyltransferase): Mfng<tm1.1Cfg>/Mfng<tm1.1Cfg> PMID:23118208
